SP4 (Homo sapiens): relations recorded in MSigDB transcription factor motif sets

SP4 has its expression controlled by EBF2; EGR1; EGR2; EGR3; FOXA1; FOXO4; GTF3A; HNF1A; HSF1; LEF1; MAZ; MEF2A; PAX4; PITX2; RREB1; SP1; SPZ1; TFAP2A; TFAP2C; ZHX2.